Organism: Homo sapiens
Source: miEAA, miRPathDB GO Biological process mature

microRNAs (2):
hsa-miR-34a-5p, hsa-miR-3617-3p

microRNA set: positive regulation of autophagosome assembly
